Organism: Homo sapiens
Source: miEAA, GO Annotations indirect mature

microRNAs (15):
hsa-miR-183-5p hsa-miR-6871-3p hsa-miR-5682 hsa-miR-4482-5p hsa-miR-3130-5p hsa-miR-29b-3p hsa-miR-4764-3p hsa-miR-142-3p hsa-miR-29a-3p hsa-miR-200c-3p hsa-miR-29c-3p hsa-miR-585-5p hsa-miR-601 hsa-miR-500b-3p hsa-miR-423-3p

microRNA set: T-helper cell lineage commitment (GO:0002295)
